Disease: hypogonadotropic hypogonadism 9 with or without anosmia
Species: Xenopus tropicalis
Database: Alliance of Genome Resources disease annotations
Description: A hypogonadotropic hypogonadism that is characterized by autosomal dominant inheritance and has material basis in heterozygous mutation in the NELF gene on chromosome 9q34, sometimes in association with mutation in another gene.
Identifier: DOID:0090085
Synonyms: HH9; NSMF-RELATED CONDITION
Parent terms: is a autosomal dominant disease; is a hypogonadotropic hypogonadism; is a Olfaction Disorders
Evidence codes: IEA electronic annotation

Associated genes (1):
- nsmf (NMDA receptor synaptonuclear signaling and neuronal migration factor): implicated via orthology, IEA based on NSMF (Hsa)
